# abnormal secondary cell septum biogenesis

Organism: Schizosaccharomyces pombe
Source: PomBase single-locus phenotype annotations

A cellular process phenotype observed in the vegetative growth phase of the life cycle in which secondary cell septum biogenesis is abnormal. Secondary cell septum biogenesis results in the biosynthesis of constituent macromolecules, assembly, and arrangement of constituent parts of the secondary cell septum during cytokinesis.

Genes whose perturbation gives this phenotype (1):
- ags1 (cell wall alpha-1,3-glucan synthase Ags1): ags1+ (wild_type, Knockdown, microscopy) PMID:22891259

Identifier: FYPO:0003211
Synonyms: abnormal secondary cell septum biogenesis during vegetative growth; abnormal secondary septum biogenesis
Parent terms: is a abnormal septum assembly
